oxaloacetate transmembrane transporter activity (GO:0015131)
Homo sapiens, miEAA, GO Annotations indirect mature

microRNAs (35):
- hsa-miR-548aj-3p
- hsa-miR-7106-5p
- hsa-miR-1321
- hsa-miR-193b-3p
- hsa-miR-548j-3p
- hsa-miR-6130
- hsa-miR-1-3p
- hsa-miR-4784
- hsa-miR-6856-5p
- hsa-miR-484
- hsa-miR-548aq-3p
- hsa-miR-5582-3p
- hsa-miR-139-3p
- hsa-miR-6758-5p
- hsa-miR-3190-5p
- hsa-miR-222-3p
- hsa-miR-3150b-3p
- hsa-miR-3176
- hsa-miR-548ae-3p
- hsa-miR-4726-3p
- hsa-miR-3922-3p
- hsa-miR-6127
- hsa-miR-6129
- hsa-miR-4510
- hsa-miR-4756-5p
- hsa-miR-6873-5p
- hsa-miR-133a-3p
- hsa-miR-548ah-3p
- hsa-miR-4739
- hsa-miR-548am-3p
- hsa-miR-6133
- hsa-miR-765
- hsa-miR-548x-3p
- hsa-miR-15a-5p
- hsa-miR-4743-5p
